Impaired proprioception
Homo sapiens, Human Phenotype Ontology gene annotations

A loss or impairment of the sensation of the relative position of parts of the body and joint position.

Identifier: HP:0010831
Synonyms: Abnormality of proprioception
Parent terms: is a Somatic sensory dysfunction
Child terms with annotated genes: Positive Romberg sign (31); Impaired vibratory sensation (136); Impaired distal proprioception (20); Sensory ataxia (17)

Genes with this phenotype in their diseases (25):
- MTTP (microsomal triglyceride transfer protein): Abetalipoproteinemia (ORPHA:14, occasional)
- FXN (frataxin): Friedreich ataxia 1 (OMIM:229300); Friedreich ataxia (ORPHA:95, very frequent)
- PRDM12 (PR/SET domain 12): congenital insensitivity to pain-hypohidrosis syndrome (OMIM:616488, 1/14)
- ATN1 (atrophin 1): Dentatorubral pallidoluysian atrophy (ORPHA:101, frequent)
- VAMP1 (vesicle associated membrane protein 1): Autosomal dominant spastic ataxia type 1 (ORPHA:251282, occasional)
- GBA2 (glucosylceramidase beta 2): Autosomal recessive cerebellar ataxia with late-onset spasticity (ORPHA:352641, frequent)
- FLVCR1 (FLVCR choline and heme transporter 1): Posterior column ataxia-retinitis pigmentosa syndrome (ORPHA:88628, very frequent); posterior column ataxia-retinitis pigmentosa syndrome (OMIM:609033, 12/14)
- UCHL1 (ubiquitin C-terminal hydrolase L1): early-onset progressive neurodegeneration-blindness-ataxia-spasticity syndrome (OMIM:615491, 6/6)
- VPS13D (vacuolar protein sorting 13 homolog D): Autosomal recessive cerebellar ataxia-movement disorder syndrome (ORPHA:95434, frequent)
- ERBB3 (erb-b2 receptor tyrosine kinase 3): visceral neuropathy, familial, 1, autosomal recessive (OMIM:243180)
- PDYN (prodynorphin): Spinocerebellar ataxia type 23 (ORPHA:101108, frequent)
- REEP1 (receptor accessory protein 1): Autosomal dominant spastic paraplegia type 31 (ORPHA:101011, frequent)
- SETX (senataxin): spinocerebellar ataxia, autosomal recessive, with axonal neuropathy 2 (OMIM:606002, 10/10)
- UBAP1 (ubiquitin associated protein 1): Autosomal dominant spastic paraplegia type 12 (ORPHA:100993, frequent)
- LMNB1 (lamin B1): Adult-onset autosomal dominant leukodystrophy (ORPHA:99027, occasional)
- NEFL (neurofilament light chain): Charcot-Marie-Tooth disease type 1F (ORPHA:101085, frequent)
- RTN2 (reticulon 2): Autosomal dominant spastic paraplegia type 12 (ORPHA:100993, frequent)
- PLEKHG4 (pleckstrin homology and RhoGEF domain containing G4): Spinocerebellar ataxia type 4 (ORPHA:98765, very frequent)
- SAR1B (secretion associated Ras related GTPase 1B): Chylomicron retention disease (ORPHA:71, very rare)
- TTPA (alpha tocopherol transfer protein): Ataxia with vitamin E deficiency (ORPHA:96, frequent); familial isolated deficiency of vitamin E (OMIM:277460, 1/1)
- ATXN1 (ataxin 1): spinocerebellar ataxia type 1 (OMIM:164400, 1/5); Spinocerebellar ataxia type 1 (ORPHA:98755, occasional)
- VPS41 (VPS41 subunit of HOPS complex): Autosomal recessive cerebellar ataxia-movement disorder syndrome (ORPHA:95434, frequent)
- STUB1 (STIP1 homology and U-box containing protein 1): Autosomal recessive cerebellar ataxia due to STUB1 deficiency (ORPHA:412057, frequent)
- TGM6 (transglutaminase 6): spinocerebellar ataxia type 35 (OMIM:613908, 3/11)
- VPS37A (VPS37A subunit of ESCRT-I): Autosomal recessive spastic paraplegia type 53 (ORPHA:319199, very rare)

Genes in whose patients this phenotype was looked for and not seen (3):
- ARHGAP19 : Charcot-Marie-Tooth disease type 2KK (OMIM:621466, 0/1)
- RNF170 : spastic paraplegia 85, autosomal recessive (OMIM:619686, 0/9)
- SCN9A (sodium voltage-gated channel alpha subunit 9): channelopathy-associated congenital insensitivity to pain, autosomal recessive (OMIM:243000, 0/9)

Further genes annotated to more specific terms (135):
- AARS1 (alanyl-tRNA synthetase 1)
- ABCB7 (ATP binding cassette subfamily B member 7)
- ABCD1 (ATP binding cassette subfamily D member 1)
- ALDH18A1 (aldehyde dehydrogenase 18 family member A1)
- AMPD2 (adenosine monophosphate deaminase 2)
- APTX (aprataxin)
- ARHGAP19 (Rho GTPase activating protein 19)
- ARSI (arylsulfatase family member I)
- ATL1 (atlastin GTPase 1)
- ATP13A2 (ATPase cation transporting 13A2)
- ATP1A1 (ATPase Na+/K+ transporting subunit alpha 1)
- ATXN2 (ataxin 2)
- ATXN3 (ataxin 3)
- ATXN8 (ataxin 8)
- ATXN8OS (ATXN8 opposite strand lncRNA)
- B4GALNT1 (beta-1,4-N-acetyl-galactosaminyltransferase 1)
- BAG3 (BAG cochaperone 3)
- BEAN1 (brain expressed associated with NEDD4 1)
- BSCL2 (BSCL2 lipid droplet biogenesis associated, seipin)
- CACNA1G (calcium voltage-gated channel subunit alpha1 G)
- CADM3 (cell adhesion molecule 3)
- CAMTA1 (calmodulin binding transcription activator 1)
- CHCHD10 (coiled-coil-helix-coiled-coil-helix domain containing 10)
- CHP1 (calcineurin like EF-hand protein 1)
- COX18 (cytochrome c oxidase assembly factor COX18)
- CPT1C (carnitine palmitoyltransferase 1C)
- CTSA (cathepsin A)
- CYP7B1 (cytochrome P450 family 7 subfamily B member 1)
- DARS2 (aspartyl-tRNA synthetase 2, mitochondrial)
- DCAF8 (DDB1 and CUL4 associated factor 8)
- DDHD1 (DDHD domain containing 1)
- DHH (desert hedgehog signaling molecule)
- DHTKD1 (dehydrogenase E1 and transketolase domain containing 1)
- DNAJC3 (DnaJ heat shock protein family (Hsp40) member C3)
- EGR2 (early growth response 2)
- ERLIN2 (ER lipid raft associated 2)
- FGF14 (fibroblast growth factor 14)
- FLRT1 (fibronectin leucine rich transmembrane protein 1)
- FMR1 (fragile X messenger ribonucleoprotein 1)
- GARS1 (glycyl-tRNA synthetase 1)
- GCH1 (GTP cyclohydrolase 1)
- GDAP1 (ganglioside induced differentiation associated protein 1)
- GNB4 (G protein subunit beta 4)
- GPI (glucose-6-phosphate isomerase)
- GUK1 (guanylate kinase 1)
- HARS1 (histidyl-tRNA synthetase 1)
- HAX1 (HCLS1 associated protein X-1)
- HINT1 (histidine triad nucleotide binding protein 1)
- HK1 (hexokinase 1)
- HSPD1 (heat shock protein family D (Hsp60) member 1)
- IMPDH2 (inosine monophosphate dehydrogenase 2)
- IRF2BPL (interferon regulatory factor 2 binding protein like)
- ITPR1 (inositol 1,4,5-trisphosphate receptor type 1)
- JAG1 (jagged canonical Notch ligand 1)
- KCNC3 (potassium voltage-gated channel subfamily C member 3)
- KCND3 (potassium voltage-gated channel subfamily D member 3)
- KIF1A (kinesin family member 1A)
- KIF5A (kinesin family member 5A)
- KLC2 (kinesin light chain 2)
- KLHL9 (kelch like family member 9)
- KNSTRN (kinetochore localized astrin (SPAG5) binding protein)
- KPNA3 (karyopherin subunit alpha 3)
- LITAF (lipopolysaccharide induced TNF factor)
- LRSAM1 (leucine rich repeat and sterile alpha motif containing 1)
- MAG (myelin associated glycoprotein)
- MFN2 (mitofusin 2)
- MORC2 (MORC family CW-type zinc finger 2)
- MPV17 (mitochondrial inner membrane protein MPV17)
- MPZ (myelin protein zero)
- MT-ATP6 (mitochondrially encoded ATP synthase 6)
- MT-TE (mitochondrially encoded tRNA glutamic acid)
- MTRFR (mitochondrial translation release factor in rescue)
- NAGLU (N-acetyl-alpha-glucosaminidase)
- NDRG1 (N-myc downstream regulated 1)
- NEFH (neurofilament heavy chain)
- NGF (nerve growth factor)
- NIPA1 (NIPA magnesium transporter 1)
- NR4A2 (nuclear receptor subfamily 4 group A member 2)
- OPA3 (outer mitochondrial membrane lipid metabolism regulator OPA3)
- PDK3 (pyruvate dehydrogenase kinase 3)
- PDXK (pyridoxal kinase)
- PEX10 (peroxisomal biogenesis factor 10)
- PEX6 (peroxisomal biogenesis factor 6)
- PI4KA (phosphatidylinositol 4-kinase alpha)
- PIEZO2 (piezo type mechanosensitive ion channel component 2)
- PIK3CD (phosphatidylinositol-4,5-bisphosphate 3-kinase catalytic subunit delta)
- PLD3 (phospholipase D family member 3)
- PLOD1 (procollagen-lysine,2-oxoglutarate 5-dioxygenase 1)
- PMP2 (peripheral myelin protein 2)
- PMP22 (peripheral myelin protein 22)
- PNKP (polynucleotide kinase 3'-phosphatase)
- PNPT1 (polyribonucleotide nucleotidyltransferase 1)
- POLG (DNA polymerase gamma, catalytic subunit)
- POLR3A (RNA polymerase III subunit A)
- POLR3B (RNA polymerase III subunit B)
- POU4F1 (POU class 4 homeobox 1)
- PRKCG (protein kinase C gamma)
- PRORP (protein only RNase P catalytic subunit)
- PRX (periaxin)
- RAB3A (RAB3A, member RAS oncogene family)
- REEP2 (receptor accessory protein 2)
- RFC1 (replication factor C subunit 1)
- RNASEH1 (ribonuclease H1)
- RNF170 (ring finger protein 170)
- SACS (sacsin molecular chaperone)
- SAMD9L (sterile alpha motif domain containing 9 like)
- SCO2 (synthesis of cytochrome C oxidase 2)
- SCP2 (sterol carrier protein 2)
- SH3TC2 (SH3 domain and tetratricopeptide repeats 2)
- SLC12A6 (solute carrier family 12 member 6)
- SLC25A15 (solute carrier family 25 member 15)
- SLC33A1 (solute carrier family 33 member 1)
- SORD (sorbitol dehydrogenase)
- SPART (spartin)
- SPAST (spastin)
- SPG11 (SPG11 vesicle trafficking associated, spatacsin)
- SPG7 (SPG7 matrix AAA peptidase subunit, paraplegin)
- SPTAN1 (spectrin alpha, non-erythrocytic 1)
- SPTBN2 (spectrin beta, non-erythrocytic 2)
- SPTLC1 (serine palmitoyltransferase long chain base subunit 1)
- SPTLC2 (serine palmitoyltransferase long chain base subunit 2)
- SYNE1 (spectrin repeat containing nuclear envelope protein 1)
- TBP (TATA-box binding protein)
- TDP1 (tyrosyl-DNA phosphodiesterase 1)
- TPP1 (tripeptidyl peptidase 1)
- TTR (transthyretin)
- TUBA4A (tubulin alpha 4a)
- TWNK (twinkle mtDNA helicase)
- VCP (valosin containing protein)
- VPS13A (vacuolar protein sorting 13 homolog A)
- WASHC5 (WASH complex subunit 5)
- WDR48 (WD repeat domain 48)
- XK (X-linked Kx blood group antigen, Kell and VPS13A binding protein)
- XRCC1 (X-ray repair cross complementing 1)
- ZFYVE26 (zinc finger FYVE-type containing 26)
